ZNF71 (zinc finger protein 71)
Homo sapiens, ChEA3 tissue library, endocrine glands

Content: genes co-expressed with the factor in samples of this tissue

Co-expressed genes (300):
TUBAP2, CYP2F1, SELENOWP1, LMNTD1, RP11-23E10.4, RPL36P2, BORCS5, ARHGDIG, ZNF786, ENOPH1, AP000350.10, LY6G5C, AIMP2, AC012501.3, TLR3, JMJD4, SEC22A, RP11-390K5.1, FUT2BP, RPL15P20, RPL12P25, RP4-570O12.2, AP000687.1, RP1-228P16.7, CTC-429P9.4,
EEF1A1P24, MTND2P9, LRRC3, IDNK, RP11-115L11.1, HNRNPA1P22, RPL21P129, SNX29P1, HECW1, RP11-389O22.5, RP11-359H3.1, ACTBP8, RPL23AP71, LZIC, TUBB8P7, ENPP6, FNDC5, RP11-420H19.3, WNT9A, HNRNPA1P38, RP11-25H11.1, PLSCR5, AC010492.5, RP11-1166P10.7, AC025750.5,
AC096649.1, RPL26P35, IGBP1P1, CTD-2015H6.2, GMCL1, RPL12P10, RP11-481K16.2, RP11-959F10.5, RP11-3L10.3, USP50, RPS4XP13, RPS27P23, ABI3, AL358852.1, PRELID3A, AC093106.4, FASLG, RP11-734J24.1, RAD51B, AC017083.2, AC009362.2, NTAQ1, ACTG1P20, RPL5P10, ACTG1P14,
ADAM5, ACTBP14, LY86, NOXRED1, RP11-33O4.2, RP11-118H4.1, AC008065.1, CTD-2073O6.1, ZNF134, RNASE6, EIF3LP2, FMO9P, TRMT10C, OTOA, RHOG, GTSF1, SACK1C, HCCS, AC018735.1, CTC-539A10.7, ANKRD37, TESMIN, TMCO2, RP11-529H20.3, AC005480.1,
CTD-2124B8.2, RSU1P2, ANHX, MYL12BP2, ARMH3, RPS4XP6, HTR1D, ATXN7L1, RP11-330H6.5, AC010677.5, RPL23AP35, PABPC1P4, LGI1, ULK2, MIR1915HG, TREM2, PYHIN1, CAMKMT, EIF4EBP1, AC004813.1, RP11-175B9.3, RPS3AP47, TYROBP, RP11-193E15.4, RPS11P5,
LATS1, LAT2, P2RX3, CYTH4, ALKBH7, CD53, RPL23AP65, SAMD1, MTRNR2L5, RP11-383G10.3, PMS2P4, YDJC, EEF1A1P19, RP11-435F13.2, CPPED1, AC008753.3, RPSAP4, FBXO6, NFATC2, ZNF461, RP11-34P1.2, AC096664.1, RPL5P17, ZNF701, TSPAN19,
ACYP1, FBXO11, AC079250.1, RPS26P28, GPX1, TSSC2, C21orf58, WNT3, SMN2, IMPDH1, RPS3P6, PDE4B, RP11-12M9.4, INTS9, RPS11P7, PM20D2, TMEM42, RP11-159H3.1, SMN1, SVOP, STYXL1, ACTG1P15, BLNK, RPSAP47, RASL12,
DOK1, OSGEP, RPS27AP1, ZW10, ZNF227, CD68, MTND5P12, PTMAP2, RPSAP19, ZNF112, HARBI1, RBM18, SNX10, SGMS1, ANKRD39, MILR1, ADAMTS16, GPR37L1, NT5C3B, RP11-583F2.1, CTA-351J1.1, TMEM267, AL353898.1, ALS2, RPAP3,
EOGT, CSF2RA, VSIG1, BDH1, H3P16, IRF2, HNRNPA1P39, TTC16, RPL5P9, CCDC120, CNOT8, UBE2R2, DSTYK, SLC13A4, NAP1L1P1, UGT2A1, RRAGA, EEF1GP2, AL049794.1, RUFY2, C1QB, CCDC88A, FSCN3, PMVK, RB1,
FLT3LG, SLC18B1, ESCO2, TAF13, RP11-461G12.2, ZNF429, C1QC, Z97634.3, RAB33B, CCNB3P1, BANF1P3, NBDY, TRMT13, RP11-7F17.1, GATC, ALDOAP2, NHEJ1, ZNF738, FAM151B, ORC2, EEF1A1P22, CENPH, RP11-829H16.2, RP11-665C16.9, CDC123,
CCR1, PKMYT1, FTH1P1, RP11-114H7.1, SPATS2, GCSAML, HERC2P4, TECRL, USP46, MTMR6, EXOSC6, ZNG1C, ALOX5, ABCA17P, QARS, THAP5, RPSAP75, YIPF1, SUZ12, NDFIP2, PROCR, FAM234B, AKAP5, RPL23AP57, HLA-DRB3,
RP11-192H23.4, CTC-575D19.1, TIMM9, FCRL2, PARVG, HUS1, RP11-691N7.6, PRRG4, TMEM18, CDK10, PRMT2, IDH2, AC009487.6, SLC67A2, HNRNPA1P4, NFKBIA, FCER1G, RP11-134K1.2, THRB, CD48, SNAP47, RP11-203F10.6, PLAC8, RPL23AP63, LRRC34
